Ataxia-oculomotor apraxia type 4
Homo sapiens, Orphanet rare diseases and associated genes

A rare autosomal recessive cerebellar ataxia characterized by onset of dystonia and other extrapyramidal signs, ataxia, oculomotor apraxia, and progressive sensorimotor polyneuropathy in the first decade of life. Patients present distal muscle weakness and atrophy, decreased vibratory sensation, and areflexia, and usually become wheelchair-bound by the third decade. Variable cognitive impairment may also be seen.

Identifier: ORPHA:459033
Parent terms: is a Genetic peripheral neuropathy; is a Autosomal recessive syndromic cerebellar ataxia; is a Rare disorder with dystonia and other neurologic or systemic manifestation; is a Oculomotor apraxia

Associated genes (1):
- PNKP (polynucleotide kinase 3'-phosphatase): disease-causing germline mutation(s), PMID:25728773
